circadian sleep/wake cycle, sleep
Rattus norvegicus, Gene Ontology annotations

The part of the circadian sleep/wake cycle where the organism is asleep.

Identifier: GO:0050802
Parent terms: is a circadian sleep/wake cycle process; is a sleep
Child terms with annotated genes: circadian sleep/wake cycle, REM sleep (1); circadian sleep/wake cycle, non-REM sleep (1)
Aspect: biological process
Evidence codes: IEA electronic annotation; ISO sequence orthology; ISS sequence or structural similarity

Genes annotated directly (1):
- Pln (phospholamban): involved in, ISS; IEA; ISO

Further genes annotated to more specific terms (2):
- Gabrb3 (gamma-aminobutyric acid type A receptor subunit beta 3)
- Btbd9 (BTB domain containing 9)
